protein kinase activity (GO:0004672)
Mus musculus, miEAA, GO Annotations indirect mature

microRNAs (285):
mmu-let-7b-5p, mmu-miR-101a-3p, mmu-miR-101b-3p, mmu-miR-105, mmu-miR-106a-5p, mmu-miR-106b-5p, mmu-miR-10a-5p, mmu-miR-10b-5p, mmu-miR-1187, mmu-miR-1192, mmu-miR-1198-5p, mmu-miR-1199-5p, mmu-miR-122-5p, mmu-miR-124-3p, mmu-miR-128-3p, mmu-miR-129-1-3p, mmu-miR-129-2-3p, mmu-miR-129-5p, mmu-miR-1306-5p, mmu-miR-136-5p, mmu-miR-138-5p, mmu-miR-139-5p, mmu-miR-140-5p, mmu-miR-141-3p, mmu-miR-142a-3p,
mmu-miR-143-3p, mmu-miR-144-3p, mmu-miR-145a-5p, mmu-miR-146a-3p, mmu-miR-146a-5p, mmu-miR-148a-3p, mmu-miR-149-5p, mmu-miR-150-5p, mmu-miR-155-5p, mmu-miR-15a-5p, mmu-miR-16-5p, mmu-miR-17-5p, mmu-miR-181a-5p, mmu-miR-182-5p, mmu-miR-183-5p, mmu-miR-1843a-5p, mmu-miR-186-5p, mmu-miR-188-5p, mmu-miR-1896, mmu-miR-1897-3p, mmu-miR-1897-5p, mmu-miR-18a-5p, mmu-miR-18b-5p, mmu-miR-1904, mmu-miR-190a-5p,
mmu-miR-1930-5p, mmu-miR-1931, mmu-miR-1933-5p, mmu-miR-1936, mmu-miR-194-5p, mmu-miR-1948-3p, mmu-miR-1953, mmu-miR-1955-3p, mmu-miR-1958, mmu-miR-195a-5p, mmu-miR-1971, mmu-miR-1981-5p, mmu-miR-1983, mmu-miR-199a-3p, mmu-miR-199b-3p, mmu-miR-19b-3p, mmu-miR-1b-5p, mmu-miR-200a-3p, mmu-miR-200b-3p, mmu-miR-200c-3p, mmu-miR-203-3p, mmu-miR-204-5p, mmu-miR-205-5p, mmu-miR-206-3p, mmu-miR-208a-3p,
mmu-miR-208b-3p, mmu-miR-20a-5p, mmu-miR-20b-5p, mmu-miR-211-5p, mmu-miR-212-5p, mmu-miR-214-3p, mmu-miR-216a-5p, mmu-miR-216b-5p, mmu-miR-217-5p, mmu-miR-2183, mmu-miR-219a-5p, mmu-miR-21a-5p, mmu-miR-223-3p, mmu-miR-224-5p, mmu-miR-24-3p, mmu-miR-26a-5p, mmu-miR-27a-3p, mmu-miR-27b-3p, mmu-miR-28a-5p, mmu-miR-290a-5p, mmu-miR-291a-3p, mmu-miR-291a-5p, mmu-miR-291b-3p, mmu-miR-291b-5p, mmu-miR-292a-5p,
mmu-miR-294-3p, mmu-miR-295-3p, mmu-miR-296-3p, mmu-miR-297a-5p, mmu-miR-297b-3p, mmu-miR-298-5p, mmu-miR-299a-3p, mmu-miR-29b-1-5p, mmu-miR-29b-3p, mmu-miR-29c-3p, mmu-miR-301b-3p, mmu-miR-302a-3p, mmu-miR-302b-3p, mmu-miR-302d-3p, mmu-miR-3058-5p, mmu-miR-3064-3p, mmu-miR-3064-5p, mmu-miR-3065-5p, mmu-miR-3070-2-3p, mmu-miR-3070-3p, mmu-miR-3082-5p, mmu-miR-3085-3p, mmu-miR-3086-3p, mmu-miR-3087-3p, mmu-miR-3090-3p,
mmu-miR-3093-5p, mmu-miR-3097-3p, mmu-miR-3098-3p, mmu-miR-3099-3p, mmu-miR-30e-5p, mmu-miR-3100-3p, mmu-miR-3100-5p, mmu-miR-3108-5p, mmu-miR-3110-5p, mmu-miR-3113-5p, mmu-miR-324-3p, mmu-miR-326-3p, mmu-miR-328-3p, mmu-miR-329-3p, mmu-miR-330-5p, mmu-miR-335-3p, mmu-miR-335-5p, mmu-miR-338-3p, mmu-miR-339-5p, mmu-miR-340-5p, mmu-miR-342-3p, mmu-miR-342-5p, mmu-miR-343, mmu-miR-344-3p, mmu-miR-344f-5p,
mmu-miR-345-3p, mmu-miR-3470a, mmu-miR-3470b, mmu-miR-3473c, mmu-miR-3473d, mmu-miR-3474, mmu-miR-34a-5p, mmu-miR-34b-5p, mmu-miR-350-3p, mmu-miR-3572-3p, mmu-miR-362-3p, mmu-miR-362-5p, mmu-miR-370-3p, mmu-miR-374b-5p, mmu-miR-375-3p, mmu-miR-376c-3p, mmu-miR-377-3p, mmu-miR-378a-3p, mmu-miR-381-3p, mmu-miR-412-3p, mmu-miR-421-5p, mmu-miR-425-5p, mmu-miR-448-3p, mmu-miR-449a-5p, mmu-miR-450b-5p,
mmu-miR-451a, mmu-miR-452-3p, mmu-miR-455-3p, mmu-miR-463-3p, mmu-miR-465a-5p, mmu-miR-465b-5p, mmu-miR-465c-5p, mmu-miR-466a-3p, mmu-miR-466a-5p, mmu-miR-466b-3p, mmu-miR-466c-3p, mmu-miR-466d-3p, mmu-miR-466d-5p, mmu-miR-466e-3p, mmu-miR-466e-5p, mmu-miR-466f, mmu-miR-466f-3p, mmu-miR-466f-5p, mmu-miR-466g, mmu-miR-466h-5p, mmu-miR-466i-3p, mmu-miR-466i-5p, mmu-miR-466j, mmu-miR-466k, mmu-miR-466l-3p,
mmu-miR-466l-5p, mmu-miR-466m-3p, mmu-miR-466m-5p, mmu-miR-466n-3p, mmu-miR-466n-5p, mmu-miR-466o-3p, mmu-miR-466p-3p, mmu-miR-466p-5p, mmu-miR-466q, mmu-miR-467f, mmu-miR-467g, mmu-miR-484, mmu-miR-491-5p, mmu-miR-495-3p, mmu-miR-499-5p, mmu-miR-509-5p, mmu-miR-5101, mmu-miR-511-3p, mmu-miR-5113, mmu-miR-5116, mmu-miR-5123, mmu-miR-5125, mmu-miR-5127, mmu-miR-5128, mmu-miR-5135,
mmu-miR-539-3p, mmu-miR-539-5p, mmu-miR-541-5p, mmu-miR-542-3p, mmu-miR-544-3p, mmu-miR-544-5p, mmu-miR-568, mmu-miR-582-5p, mmu-miR-590-3p, mmu-miR-590-5p, mmu-miR-665-3p, mmu-miR-666-3p, mmu-miR-669c-3p, mmu-miR-669c-5p, mmu-miR-669f-3p, mmu-miR-669h-3p, mmu-miR-669i, mmu-miR-669j, mmu-miR-669k-3p, mmu-miR-669m-3p, mmu-miR-669m-5p, mmu-miR-669n, mmu-miR-672-3p, mmu-miR-672-5p, mmu-miR-673-5p,
mmu-miR-674-5p, mmu-miR-681, mmu-miR-683, mmu-miR-686, mmu-miR-687, mmu-miR-691, mmu-miR-692, mmu-miR-693-5p, mmu-miR-694, mmu-miR-703, mmu-miR-704, mmu-miR-706, mmu-miR-707, mmu-miR-709, mmu-miR-712-5p, mmu-miR-717, mmu-miR-741-3p, mmu-miR-758-3p, mmu-miR-759, mmu-miR-760-5p, mmu-miR-761, mmu-miR-7a-5p, mmu-miR-7b-5p, mmu-miR-872-5p, mmu-miR-874-3p,
mmu-miR-875-3p, mmu-miR-875-5p, mmu-miR-881-3p, mmu-miR-883a-3p, mmu-miR-883a-5p, mmu-miR-883b-3p, mmu-miR-9-5p, mmu-miR-92a-3p, mmu-miR-96-3p, mmu-miR-99b-5p
